# sensitive to tacrolimus

Organism: Schizosaccharomyces pombe
Source: PomBase single-locus phenotype annotations

A phenotype observed in the vegetative growth phase of the life cycle in which cells show increased sensitivity to tacrolimus. Cells stop growing (and may die) at a concentration of tacrolimus that allows wild type cells to grow.

Genes whose perturbation gives this phenotype (92):
- ain1 (alpha-actinin): ain1delta (deletion, cell growth assay) PMID:21850271
- apl2 (AP-1 adaptor complex beta subunit Apl2): apl2-i1 (unknown, Not assayed or wild type, cell growth assay) PMID:19624755; apl2delta (deletion, cell growth assay) PMID:19624755
- apl4 (AP-1 complex subunit gamma): apl4delta (deletion, cell growth assay) PMID:21850271; apl4delta (deletion, cell growth assay) PMID:19624755
- apl6 (AP-3 adaptor complex subunit Apl6): apl6delta (deletion, cell growth assay) PMID:21850271
- apm1 (AP-1 complex subunit mu): apm1-1 (partial_amino_acid_deletion, Not assayed or wild type, cell growth assay) PMID:15047861; apm1-1 (partial_amino_acid_deletion, Not assayed or wild type, cell growth assay) PMID:19624755; apm1delta (deletion, cell growth assay) PMID:21850271; 3 more
- aps3 (AP-3 adaptor complex subunit Aps3): aps3delta (deletion, cell growth assay) PMID:21850271
- ccr1 (NADPH--hemoprotein reductase): ccr1delta (deletion, cell growth assay) PMID:32571823; ccr1-1 (amino_acid_mutation, Not assayed or wild type, cell growth assay) PMID:32571823
- cdc11 (SIN component scaffold protein cdc11): cdc11-136 (amino_acid_mutation, Not assayed or wild type, cell growth assay) PMID:12354095
- cdc7 (serine/threonine protein kinase SIN pathway Cdc7): cdc7-i10 (partial_amino_acid_deletion, Not assayed or wild type, cell growth assay) PMID:12354095; cdc7-24 (unknown, Not assayed or wild type, cell growth assay) PMID:12354095
- cis4 (Golgi zinc importer, CDF family, Cis4): cis4-1 (unknown, Not assayed or wild type, cell growth assay) PMID:22848669
- ckb1 (CK2 family regulatory subunit Ckb1): ckb1delta (deletion, cell growth assay) PMID:21850271
- clp1 (Cdc14 family protein phosphatase Clp1): clp1delta (deletion, cell growth assay) PMID:21850271
- clr3 (class 2 histone deacetylase Clr3): clr3delta (deletion, cell growth assay) PMID:21850271
- cor1 (cornichon family protein): cor1delta (deletion, cell growth assay) PMID:21850271
- csc3 (WD repeat-containing protein): csc3delta (deletion, cell growth assay) PMID:21850271
- csn1 (COP9/signalosome complex subunit Csn1): csn1delta (deletion, cell growth assay) PMID:21850271
- csn2 (COP9/signalosome complex subunit Csn2): csn2delta (deletion, cell growth assay) PMID:21850271
- cyb502 (cytochrome b5): cyb502delta (deletion, cell growth assay) PMID:21850271
- dep1 (Rpd3L histone deacetylase complex subunit, Sds3-like family protein Dep1): dep1delta (deletion, cell growth assay) PMID:21850271
- dph3 (diphthamide biosynthesis protein Dph3): dph3delta (deletion, cell growth assay) PMID:21850271
- ecm33 (extracellular leucine-rich repeat domain, receptor L domain-like Ecm33): ecm33delta (deletion, cell growth assay) PMID:22848669
- emp46 (lectin family glycoprotein receptor): emp43delta (deletion, cell growth assay) PMID:41203586
- end4 (clathrin adaptor End4): end4delta (deletion, cell growth assay) PMID:21850271
- erf2 (palmitoyltransferase Erf2): erf2delta (deletion, cell growth assay) PMID:21850271
- erp2 (COPII-coated vesicle-associated protein Erp2/3/4): erp2delta (deletion, cell growth assay) PMID:21850271
- exo2 (exonuclease II Exo2): exo2delta (deletion, cell growth assay) PMID:21850271
- fic1 (contractile ring-membrane anchor Fic1): fic1delta (deletion, cell growth assay) PMID:21850271
- gga22 (adaptin): gga22delta (deletion, cell growth assay) PMID:21850271
- gos1 (SNARE protein Gos1): gos1delta (deletion, cell growth assay) PMID:21850271
- gyp1 (GTPase-activating protein Gyp1): gyp1delta (deletion, cell growth assay) PMID:21850271
- hmg1 (3-hydroxy-3-methylglutaryl-CoA reductase Hmg1): hmg1-1 (partial_amino_acid_deletion, Not assayed or wild type, cell growth assay) PMID:19486165; hmg1-1 (partial_amino_acid_deletion, Not assayed or wild type, cell growth assay) PMID:23145048
- hus5 (small ubiquitin-like modifier-conjugating enzyme Hus5): hus5delta (deletion, cell growth assay) PMID:21850271
- imp2 (F-BAR domain protein Imp2): imp2-c3 (nucleotide_mutation, Not assayed or wild type, cell growth assay) PMID:41203586
- its3 (1-phosphatidylinositol-4-phosphate 5-kinase): its3-1 (amino_acid_mutation, Not assayed or wild type, cell growth assay) PMID:10950958
- its8 (pig-N family GPI synthesis protein): its8delta (deletion, cell growth assay) PMID:11297516; its8-1 (amino_acid_mutation, Not assayed or wild type, microscopy) PMID:22848669; its8-1 (amino_acid_mutation, Not assayed or wild type, cell growth assay) PMID:11297516
- mcl1 (DNA polymerase alpha accessory factor Mcl1): mcl1delta (deletion, cell growth assay) PMID:21850271
- med20 (mediator complex subunit Med20): med20delta (deletion, cell growth assay) PMID:21850271
- mfm2 (M-factor precursor Mfm2): mfm2delta (deletion, cell growth assay) PMID:21850271
- mga2 (IPT/TIG ankyrin repeat-containing transcription regulator): mga2delta (deletion, cell growth assay) PMID:21850271
- mob1 (Sid2-Mob1 kinase complex regulatory subunit Mob1): mob1-1 (amino_acid_mutation, Not assayed or wild type, cell growth assay) PMID:12354095
- mub1 (MYND-type zinc finger protein Mub1): mub1delta (deletion, cell growth assay) PMID:21850271
- mug113 (protein mug113): mug113delta (deletion, cell growth assay) PMID:21850271
- mug132 (protein Mug132): mug132delta (deletion, cell growth assay) PMID:21850271
- mug24 (rrm type RNA-binding protein): mug24delta (deletion, cell growth assay) PMID:21850271
- myo1 (myosin I myo1): myo1delta (deletion, cell growth assay) PMID:21850271
- nat2 (N alpha-acetylation related protein Nat2): nat2delta (deletion, cell growth assay) PMID:21850271
- npr2 (Npr2/3 complex subunit Npr2): npr2delta (deletion, cell growth assay) PMID:21850271
- oxa101 (translocase Oxa101): oxa101delta (deletion, cell growth assay) PMID:21850271
- pal1 (protein Pal1): pal1delta (deletion, cell growth assay) PMID:21850271
- par1 (serine/threonine protein phosphatase PP2A regulatory subunit B-56 Par1): par1delta (deletion, cell growth assay) PMID:21850271; par1delta (deletion, cell growth assay) PMID:11380623
- pho8 (alkaline phosphatase): pho8delta (deletion, cell growth assay) PMID:21850271
- pht1 (histone H2A.Z-like protein Pht1): pht1delta (deletion, cell growth assay) PMID:21850271
- pit1 (serine/threonine protein kinase Pit1): pit1delta (deletion, cell growth assay) PMID:21850271
- pmp1 (dual-specificity MAP kinase phosphatase Pmp1): pmp1delta (deletion, cell growth assay) PMID:21850271; pmp1delta (deletion, cell growth assay) PMID:9427748; pmp1delta (deletion, cell growth assay) PMID:17881729
- pqr1 (ubiquitin-protein ligase E3): pqr1delta (deletion, cell growth assay) PMID:21850271
- pub1 (HECT-type ubiquitin-protein ligase E3 Pub1): pub1delta (deletion, cell growth assay) PMID:24454826
- rad24 (14-3-3 protein Rad24): rad24delta (deletion, cell growth assay) PMID:21850271; rad24+ (wild_type, Overexpression, cell growth assay) PMID:22496451
- rga2 (putative Rho-type GTPase-activating protein Rga2): rga2deltaGAP (partial_amino_acid_deletion, Not assayed or wild type, cell growth assay) PMID:18793338; rga2deltaPH&GAP (partial_amino_acid_deletion, Not assayed or wild type, cell growth assay) PMID:18793338; rga2delta (deletion, cell growth assay) PMID:18793338
- rga7 (Rho-type GTPase-activating protein Rga7): rga7delta (deletion, cell growth assay) PMID:21850271
- rho1 (Rho family GTPase Rho1): rho1-596 (amino_acid_mutation, Not assayed or wild type, cell growth assay) PMID:23934882
- ric1 (Rab-specific(Ryh1/Ypt6) Ric1-Rgp1 guanyl-nucleotide exchange factor subunit Ric1/Sat4): ric1delta (deletion, microscopy) PMID:20623139
- rip1 (ubiquinol--cytochrome-c reductase catalytic subunit Rip1): rip1delta (deletion, cell growth assay) PMID:21850271
- rnc1 (RNA-binding protein Rnc1): rnc1delta (deletion, cell growth assay) PMID:21850271
- rpl2102 (60S ribosomal protein eL21): rpl2102delta (deletion, cell growth assay) PMID:21850271
- rpl3001 (60S ribosomal protein eL30): rpl3001delta (deletion, cell growth assay) PMID:21850271
- rrf1 (translation termination factor Rrf1): rrf1delta (deletion, cell growth assay) PMID:21850271
- ryh1 (Rab family GTPase Ryh1): ryh1-i6 (unknown, Not assayed or wild type, cell growth assay) PMID:17287531; ryh1delta (deletion, cell growth assay) PMID:21850271; ryh1delta (deletion, microscopy) PMID:20623139
- sde2 (splicing regulator Sde2): sde2delta (deletion, cell growth assay) PMID:21850271
- set3 (putative histone H3 lysine methyltransferase Set3): set3delta (deletion, cell growth assay) PMID:21850271
- sft2 (transport protein Sft2): sft2delta (deletion, cell growth assay) PMID:21850271
- shd1 (Sla1 family protein Shd1): shd1delta (deletion, cell growth assay) PMID:21850271
- sid1 (PAK-like GC kinase Sid1): sid1-125 (amino_acid_mutation, Not assayed or wild type, cell growth assay) PMID:12354095
- spg1 (GTPase Spg1): spg1-B8 (amino_acid_mutation, Not assayed or wild type, cell growth assay) PMID:12354095
- SPOM_SPAC16E8.05C (protein mde1): SPAC16E8.05cdelta (deletion, cell growth assay) PMID:21850271
- SPOM_SPAC3F10.16C (HSR1-like GTP-binding protein): SPAC3F10.16cdelta (deletion, cell growth assay) PMID:21850271
- SPOM_SPBPB10D8.04C (transporter): ssu1delta (deletion, cell growth assay) PMID:21850271
- SPOM_SPCC594.02C (uncharacterized protein): SPCC594.02cdelta (deletion, cell growth assay) PMID:21850271
- SPOM_SPCC613.03 (calcium ion binding protein): ssp120delta (deletion, cell growth assay) PMID:21850271; ssp120delta (deletion, cell growth assay) PMID:41203586
- spt8 (SAGA complex subunit Spt8): spt8delta (deletion, cell growth assay) PMID:21850271
- sst2 (AMSH-like ubiquitin-specific protease): sst2delta (deletion, cell growth assay) PMID:21850271
- ste20 (target of rapamycin complex 2 subunit ste20): ste20delta (deletion, cell growth assay) PMID:21850271
- swc5 (Swr1 complex subunit Swc5): swc5delta (deletion, cell growth assay) PMID:21850271
- ubr1 (N-end-recognizing protein, UBR ubiquitin-protein ligase E3 Ubr1): ubr1delta (deletion, cell growth assay) PMID:21850271
- uge1 (UDP-glucose 4-epimerase Uge1): uge1delta (deletion, cell growth assay) PMID:21850271
- uri1 (prefoldin-like protein): uri1delta (deletion, cell growth assay) PMID:21850271
- vas2 (AP-1 complex subunit sigma): vas2-1 (partial_amino_acid_deletion, Not assayed or wild type, cell growth assay) PMID:19624755
- vgl1 (vigilin): vgl1delta (deletion, cell growth assay) PMID:21850271
- vps1302 (lipid transfer protein): vps1302delta (deletion, cell growth assay) PMID:21850271
- vps45 (vacuolar sorting protein Vps45): vps45delta (deletion, cell growth assay) PMID:21850271; vps45delta (deletion, cell growth assay) PMID:17287531
- vps71 (Swr1 complex histone chaperone module subunit Vps71): vps71delta (deletion, cell growth assay) PMID:21850271
- wis1 (mitogen-activated protein kinase kinase Wis1): wis1delta (deletion, cell growth assay) PMID:21850271
- ypt3 (Rab11 family GTPase Ypt3): ypt3-i5 (unknown, Not assayed or wild type, cell growth assay) PMID:17287531

Identifier: FYPO:0000086
Synonyms: hypersensitive to tacrolimus; sensitive to FK506; sensitive to tacrolimus during vegetative growth
Parent terms: is a increased sensitivity to chemical during vegetative growth
